# Lung-endothelial Cell Of Artery

Organism: Homo sapiens
Source: Enrichr library Tabula Sapiens
Set type: marker genes of a cell type
Resource: https://tabula-sapiens-portal.ds.czbiohub.org/

Genes (100):
- ACTG1 (actin gamma 1)
- ADAMTS1 (ADAM metallopeptidase with thrombospondin type 1 motif 1)
- ADIRF (adipogenesis regulatory factor)
- B2M (beta-2-microglobulin)
- CAV1 (caveolin 1)
- CD59 (CD59 molecule (CD59 blood group))
- CEBPD (CCAAT enhancer binding protein delta)
- CLDN5 (claudin 5)
- EEF1A1 (eukaryotic translation elongation factor 1 alpha 1)
- EIF1 (eukaryotic translation initiation factor 1)
- EPAS1 (endothelial PAS domain protein 1)
- FAM107A (family with sequence similarity 107 member A)
- FCN3 (ficolin 3)
- FOS (Fos proto-oncogene, AP-1 transcription factor subunit)
- FTH1 (ferritin heavy chain 1)
- FTL (ferritin light chain)
- GSN (gelsolin)
- H3-3B (H3.3 histone B)
- HLA-A (major histocompatibility complex, class I, A)
- HLA-B (major histocompatibility complex, class I, B)
- HLA-C (major histocompatibility complex, class I, C)
- HLA-E (major histocompatibility complex, class I, E)
- ID1 (inhibitor of DNA binding 1)
- IFI27 (interferon alpha inducible protein 27)
- IFITM2 (interferon induced transmembrane protein 2)
- IFITM3 (interferon induced transmembrane protein 3)
- ITM2B (integral membrane protein 2B)
- JUN (Jun proto-oncogene, AP-1 transcription factor subunit)
- JUND (JunD proto-oncogene, AP-1 transcription factor subunit)
- KLF2 (KLF transcription factor 2)
- MGP (matrix Gla protein)
- MT-ATP6 (mitochondrially encoded ATP synthase 6)
- MT-CO1 (mitochondrially encoded cytochrome c oxidase I)
- MT-CO2 (mitochondrially encoded cytochrome c oxidase II)
- MT-CO3 (mitochondrially encoded cytochrome c oxidase III)
- MT-CYB (mitochondrially encoded cytochrome b)
- MT-ND1 (mitochondrially encoded NADH dehydrogenase 1)
- MT-ND2 (mitochondrially encoded NADH dehydrogenase 2)
- MT-ND3 (mitochondrially encoded NADH dehydrogenase 3)
- MT-ND4 (mitochondrially encoded NADH dehydrogenase 4)
- MT1E (metallothionein 1E)
- MT1M (metallothionein 1M)
- MT1X (metallothionein 1X)
- MT2A (metallothionein 2A)
- MYL12A (myosin light chain 12A)
- MYL12B (myosin light chain 12B)
- MYL6 (myosin light chain 6)
- NHERF2 (NHERF family PDZ scaffold protein 2)
- PECAM1 (platelet and endothelial cell adhesion molecule 1)
- PTMA (prothymosin alpha)
- RNASE1 (ribonuclease A family member 1, pancreatic)
- RPL11 (ribosomal protein L11)
- RPL12 (ribosomal protein L12)
- RPL18 (ribosomal protein L18)
- RPL19 (ribosomal protein L19)
- RPL28 (ribosomal protein L28)
- RPL29 (ribosomal protein L29)
- RPL3 (ribosomal protein L3)
- RPL30 (ribosomal protein L30)
- RPL32 (ribosomal protein L32)
- RPL34 (ribosomal protein L34)
- RPL37 (ribosomal protein L37)
- RPL41 (ribosomal protein L41)
- RPL7A (ribosomal protein L7a)
- RPL9 (ribosomal protein L9)
- RPLP1 (ribosomal protein lateral stalk subunit P1)
- RPLP2 (ribosomal protein lateral stalk subunit P2)
- RPS11 (ribosomal protein S11)
- RPS14 (ribosomal protein S14)
- RPS15A (ribosomal protein S15a)
- RPS18 (ribosomal protein S18)
- RPS19 (ribosomal protein S19)
- RPS2 (ribosomal protein S2)
- RPS23 (ribosomal protein S23)
- RPS24 (ribosomal protein S24)
- RPS27 (ribosomal protein S27)
- RPS27A (ribosomal protein S27a)
- RPS28 (ribosomal protein S28)
- RPS3 (ribosomal protein S3)
- RPS3A (ribosomal protein S3A)
- RPS4X (ribosomal protein S4 X-linked)
- RPS6 (ribosomal protein S6)
- RPS7 (ribosomal protein S7)
- RPS8 (ribosomal protein S8)
- RPS9 (ribosomal protein S9)
- S100A10 (S100 calcium binding protein A10)
- S100A6 (S100 calcium binding protein A6)
- SOCS3 (suppressor of cytokine signaling 3)
- SPARCL1 (SPARC like 1)
- SRGN (serglycin)
- TIMP3 (TIMP metallopeptidase inhibitor 3)
- TM4SF1 (transmembrane 4 L six family member 1)
- TMSB10 (thymosin beta 10)
- TMSB4X (thymosin beta 4 X-linked)
- TPT1 (tumor protein, translationally-controlled 1)
- TXNIP (thioredoxin interacting protein)
- VIM (vimentin)
- VWF (von Willebrand factor)
- YBX3 (Y-box binding protein 3)
- ZFP36 (ZFP36 zinc finger CCCH-type)
